Organism: Mus musculus
Source: Gene Ontology annotations
Aspect: biological process
Evidence codes: IEA electronic annotation; ISO sequence orthology

Genes annotated directly (1):
- Fos (Fos proto-oncogene, AP-1 transcription factor subunit): involved in, ISO; IEA

GO term: medium-term memory
The memory process that deals with the storage, retrieval and modification of information received at a time ago that is intermediate between that of short and long term memory (30min - 7hrs in Drosophila melanogaster).
Identifier: GO:0072375
Synonyms: middle-term memory
Parent terms: is a memory
